Organism: Homo sapiens
Source: TransmiR v3, ChIP-seq

Level 1: binding at a predicted promoter (175):
hsa-let-7e, hsa-mir-10394, hsa-mir-10396a, hsa-mir-10397, hsa-mir-10398, hsa-mir-10399, hsa-mir-103a-2, hsa-mir-10401, hsa-mir-1180, hsa-mir-1184-1, hsa-mir-12114, hsa-mir-12119, hsa-mir-12122, hsa-mir-12129, hsa-mir-12135, hsa-mir-12136, hsa-mir-1226, hsa-mir-1234, hsa-mir-125a, hsa-mir-1271, hsa-mir-128-1, hsa-mir-1289-1, hsa-mir-1291, hsa-mir-1302-10, hsa-mir-1302-2,
hsa-mir-1302-3, hsa-mir-1303, hsa-mir-130b, hsa-mir-140, hsa-mir-141, hsa-mir-144, hsa-mir-146b, hsa-mir-181c, hsa-mir-181d, hsa-mir-1843, hsa-mir-190a, hsa-mir-191, hsa-mir-197, hsa-mir-1976, hsa-mir-200c, hsa-mir-21, hsa-mir-219a-1, hsa-mir-23a, hsa-mir-24-2, hsa-mir-2682, hsa-mir-27a, hsa-mir-2861, hsa-mir-301b, hsa-mir-3064, hsa-mir-30c-1,
hsa-mir-30e, hsa-mir-3124, hsa-mir-3135a, hsa-mir-3143, hsa-mir-3202-1, hsa-mir-330, hsa-mir-3605, hsa-mir-3609, hsa-mir-3648-1, hsa-mir-3648-2, hsa-mir-3677, hsa-mir-3679, hsa-mir-3692, hsa-mir-371a, hsa-mir-372, hsa-mir-373, hsa-mir-3913-1, hsa-mir-3913-2, hsa-mir-3919, hsa-mir-3928, hsa-mir-3942, hsa-mir-3944, hsa-mir-3960, hsa-mir-3978, hsa-mir-425,
hsa-mir-4308, hsa-mir-4472-1, hsa-mir-4503, hsa-mir-4508, hsa-mir-4517, hsa-mir-4519, hsa-mir-451a, hsa-mir-4530, hsa-mir-4637, hsa-mir-4638, hsa-mir-4642, hsa-mir-4659a, hsa-mir-4660, hsa-mir-4667, hsa-mir-4678, hsa-mir-4680, hsa-mir-4683, hsa-mir-4690, hsa-mir-4698, hsa-mir-4706, hsa-mir-4716, hsa-mir-4728, hsa-mir-4732, hsa-mir-4733, hsa-mir-4737,
hsa-mir-4743, hsa-mir-4745, hsa-mir-4746, hsa-mir-4750, hsa-mir-4753, hsa-mir-4754, hsa-mir-4755, hsa-mir-4757, hsa-mir-4773-2, hsa-mir-4782, hsa-mir-4794, hsa-mir-4795, hsa-mir-5004, hsa-mir-5047, hsa-mir-5087, hsa-mir-5192, hsa-mir-5194, hsa-mir-548aa-2, hsa-mir-548al, hsa-mir-548f-3, hsa-mir-548o, hsa-mir-554, hsa-mir-5584, hsa-mir-559, hsa-mir-564,
hsa-mir-5690, hsa-mir-5692c-2, hsa-mir-5693, hsa-mir-570, hsa-mir-5787, hsa-mir-607, hsa-mir-6073, hsa-mir-615, hsa-mir-6501, hsa-mir-6504, hsa-mir-6505, hsa-mir-6508, hsa-mir-651, hsa-mir-6515, hsa-mir-652, hsa-mir-6529, hsa-mir-658, hsa-mir-663a, hsa-mir-6719, hsa-mir-6724-1, hsa-mir-6724-3, hsa-mir-6726, hsa-mir-6737, hsa-mir-6740, hsa-mir-6757,
hsa-mir-6764, hsa-mir-6773, hsa-mir-6787, hsa-mir-6796, hsa-mir-6800, hsa-mir-6810, hsa-mir-6841, hsa-mir-6842, hsa-mir-6851, hsa-mir-6857, hsa-mir-6859-2, hsa-mir-6879, hsa-mir-6883, hsa-mir-7-3, hsa-mir-7109, hsa-mir-718, hsa-mir-760, hsa-mir-7854, hsa-mir-8076, hsa-mir-935, hsa-mir-940, hsa-mir-9718, hsa-mir-9903, hsa-mir-9986, hsa-mir-99b

Level 2: binding at a promoter supported by high-throughput data (242):
hsa-let-7i, hsa-mir-103a-1, hsa-mir-106b, hsa-mir-1181, hsa-mir-1200, hsa-mir-1227, hsa-mir-1236, hsa-mir-1238, hsa-mir-1248, hsa-mir-1262, hsa-mir-1273d, hsa-mir-1285-1, hsa-mir-1288, hsa-mir-1302-11, hsa-mir-1302-5, hsa-mir-1306, hsa-mir-1307, hsa-mir-151a, hsa-mir-1539, hsa-mir-1825, hsa-mir-186, hsa-mir-1909, hsa-mir-1914, hsa-mir-2277, hsa-mir-25,
hsa-mir-2909, hsa-mir-301a, hsa-mir-30a, hsa-mir-30c-2, hsa-mir-3115, hsa-mir-3121, hsa-mir-3126, hsa-mir-3138, hsa-mir-3140, hsa-mir-3153, hsa-mir-3155a, hsa-mir-3157, hsa-mir-3158-1, hsa-mir-3162, hsa-mir-3165, hsa-mir-3176, hsa-mir-3177, hsa-mir-3189, hsa-mir-32, hsa-mir-320a, hsa-mir-320b-2, hsa-mir-324, hsa-mir-340, hsa-mir-3607, hsa-mir-3611,
hsa-mir-3618, hsa-mir-3652, hsa-mir-3653, hsa-mir-3654, hsa-mir-3655, hsa-mir-3656, hsa-mir-371b, hsa-mir-3926-1, hsa-mir-3939, hsa-mir-3941, hsa-mir-4258, hsa-mir-4295, hsa-mir-4315-1, hsa-mir-4315-2, hsa-mir-4422, hsa-mir-4434, hsa-mir-4448, hsa-mir-4451, hsa-mir-4453, hsa-mir-4467, hsa-mir-4479, hsa-mir-4482, hsa-mir-4485, hsa-mir-4498, hsa-mir-4515,
hsa-mir-4520-1, hsa-mir-4533, hsa-mir-454, hsa-mir-4644, hsa-mir-4646, hsa-mir-4647, hsa-mir-4648, hsa-mir-4655, hsa-mir-4657, hsa-mir-4658, hsa-mir-4663, hsa-mir-4677, hsa-mir-4688, hsa-mir-4707, hsa-mir-4714, hsa-mir-4720, hsa-mir-4721, hsa-mir-4723, hsa-mir-4727, hsa-mir-4730, hsa-mir-4738, hsa-mir-4742, hsa-mir-4761, hsa-mir-4779, hsa-mir-4781,
hsa-mir-4799, hsa-mir-4803, hsa-mir-4804, hsa-mir-488, hsa-mir-4999, hsa-mir-5000, hsa-mir-5001, hsa-mir-5006, hsa-mir-5009, hsa-mir-5089, hsa-mir-5090, hsa-mir-5091, hsa-mir-5094, hsa-mir-544b, hsa-mir-548ac, hsa-mir-548ag-2, hsa-mir-548ar, hsa-mir-548c, hsa-mir-548e, hsa-mir-548l, hsa-mir-548o-2, hsa-mir-548u, hsa-mir-553, hsa-mir-558, hsa-mir-5585,
hsa-mir-5587, hsa-mir-562, hsa-mir-569, hsa-mir-5697, hsa-mir-580, hsa-mir-586, hsa-mir-589, hsa-mir-590, hsa-mir-591, hsa-mir-593, hsa-mir-597, hsa-mir-598, hsa-mir-601, hsa-mir-605, hsa-mir-611, hsa-mir-612, hsa-mir-6132, hsa-mir-6133, hsa-mir-627, hsa-mir-628, hsa-mir-630, hsa-mir-632, hsa-mir-634, hsa-mir-636, hsa-mir-640,
hsa-mir-646, hsa-mir-647, hsa-mir-6516, hsa-mir-659, hsa-mir-664a, hsa-mir-664b, hsa-mir-671, hsa-mir-6728, hsa-mir-6733, hsa-mir-6735, hsa-mir-6741, hsa-mir-6742, hsa-mir-6743, hsa-mir-6748, hsa-mir-6751, hsa-mir-6754, hsa-mir-6758, hsa-mir-6766, hsa-mir-6769a, hsa-mir-6772, hsa-mir-6779, hsa-mir-6780b, hsa-mir-6781, hsa-mir-6783, hsa-mir-6789,
hsa-mir-6790, hsa-mir-6791, hsa-mir-6797, hsa-mir-6798, hsa-mir-6802, hsa-mir-6803, hsa-mir-6804, hsa-mir-6805, hsa-mir-6806, hsa-mir-6808, hsa-mir-6812, hsa-mir-6816, hsa-mir-6826, hsa-mir-6832, hsa-mir-6834, hsa-mir-6835, hsa-mir-6837, hsa-mir-6838, hsa-mir-6840, hsa-mir-6844, hsa-mir-6846, hsa-mir-6847, hsa-mir-6848, hsa-mir-6849, hsa-mir-6850,
hsa-mir-6852, hsa-mir-6853, hsa-mir-6854, hsa-mir-6855, hsa-mir-6856, hsa-mir-6859-1, hsa-mir-6859-3, hsa-mir-6862-1, hsa-mir-6862-2, hsa-mir-6864, hsa-mir-6865, hsa-mir-6866, hsa-mir-6868, hsa-mir-6869, hsa-mir-6873, hsa-mir-6874, hsa-mir-6877, hsa-mir-6878, hsa-mir-6882, hsa-mir-6885, hsa-mir-6889, hsa-mir-6892, hsa-mir-6894, hsa-mir-6895, hsa-mir-7107,
hsa-mir-7108, hsa-mir-7150, hsa-mir-761, hsa-mir-762, hsa-mir-766, hsa-mir-7705, hsa-mir-7851, hsa-mir-7974, hsa-mir-8055, hsa-mir-8063, hsa-mir-8075, hsa-mir-8077, hsa-mir-877, hsa-mir-922, hsa-mir-93, hsa-mir-937, hsa-mir-939

Transcription factor: ZBTB11 (zinc finger and BTB domain containing 11)
